Relations of Homo sapiens CYP2D6 in MSigDB transcription factor motif sets, through Pathway Commons

CYP2D6 has its expression controlled by CEBPA; MAX; MYC; REL; RELA.